Gene set: GOBP_NEGATIVE_REGULATION_OF_LOCOMOTION
Species: Homo sapiens
Database: MSigDB 2026.2.Hs, GO biological process
Description: negative regulation of locomotion
Exact source: GO:0040013

Members (388):
ABCC8, ACVR1C, ACVRL1, ADAM15, ADAMTS9, ADARB1, ADGRB1, ADGRG1, ADIPOQ, ADIPOR1, ADORA3, ADTRP, AFDN, AGTR2, AIF1, AKT1, ALOX15B, ANGPT2, ANGPT4, AP1AR, APOD, APOE, APOH, ARHGAP4, ARHGDIB,
ARID2, ARID4A, ARID4B, ARPIN, ATP1B2, ATP2B4, BCR, BMP10, BMP4, BMP5, BMPR1A, BRMS1, BRMS1L, BST2, C5, C5AR2, CALR, CARD10, CARTPT, CCDC125, CCL2, CCL21, CCL25, CCL28, CCN3,
CD200, CD200R1, CD300A, CD63, CD69, CD74, CDH1, CDH11, CERS2, CFL1, CHRD, CITED2, CLASP1, CLASP2, CLDN19, CLDN3, CLDN5, CLIC4, COL3A1, CORO1B, CORO1C, CRK, CSNK2B, CX3CL1, CXCL12,
CXCL13, CYGB, CYP1B1, DAB2IP, DACH1, DAG1, DCN, DDT, DLC1, DLG5, DLL4, DNAI3, DNAJA4, DPEP1, DPP4, DPYSL3, DRD2, DSG3, DUSP1, DUSP10, DUSP22, DUSP3, ELANE, EMILIN1, EMILIN2,
ENG, EPHA1, EPHA4, EPPIN, EPPK1, EVL, FBLN1, FGF2, FIGNL2, FOXO3, FRMD5, FUZ, GADD45A, GATA3, GCSAM, GDF15, GDF2, GHSR, GJA1, GREM1, GSK3B, GSTP1, GTPBP4, HAS1, HDAC1,
HDAC2, HDAC5, HMGB1, HMOX1, HOXA7, HRG, HYAL2, IDH2, IFITM1, IGFBP3, IGFBP5, IL24, IL27RA, IL33, IL4, ING1, ING2, ITGB1BP1, JAG1, JUP, KANK1, KLF4, KLRC4-KLRK1, KLRK1, KRIT1,
KRT16, KRT6A, KRT6B, LDLRAD4, LIMA1, LIMCH1, LRCH1, LRP1, MACIR, MAGI2, MAP2K5, MAPK15, MARVELD3, MCC, MCTP1, MECP2, MEF2C, MEOX2, MIA3, MICOS10-NBL1, MIF, MIIP, MIR1-1, MIR101-1, MIR10A,
MIR126, MIR128-1, MIR129-1, MIR1298, MIR130A, MIR132, MIR133A1, MIR133B, MIR137, MIR138-1, MIR140, MIR145, MIR146A, MIR149, MIR152, MIR15A, MIR15B, MIR16-1, MIR182, MIR185, MIR193A, MIR196A1, MIR199A1, MIR19A, MIR19B1,
MIR200B, MIR200C, MIR204, MIR205, MIR206, MIR20A, MIR21, MIR212, MIR214, MIR218-1, MIR22, MIR221, MIR223, MIR224, MIR2355, MIR24-1, MIR26A1, MIR29A, MIR29B1, MIR29C, MIR30C2, MIR31, MIR3173, MIR320A, MIR329-1,
MIR335, MIR338, MIR34A, MIR361, MIR362, MIR379, MIR410, MIR424, MIR449A, MIR451A, MIR483, MIR491, MIR492, MIR493, MIR494, MIR495, MIR497, MIR503, MIR505, MIR520D, MIR543, MIR551A, MIR588, MIR638, MIR640,
MIR665, MIR885, MIR892B, MIR9-1, MIR92A1, MIR92B, MIR93, MIRLET7A1, MIRLET7B, MIRLET7G, MITF, MMRN2, MYOCD, NAV3, NBL1, NDRG4, NEDD9, NEXMIF, NF1, NF2, NFE2L2, NGFR, NHERF1, NKX2-1, NODAL,
NOG, NOTCH1, NR2F2, OGT, PADI2, PATZ1, PDCD10, PFN2, PHLDB2, PIN1, PIP5KL1, PLCB1, PLXNB3, PODN, PPARD, PPARG, PRKG1, PTEN, PTGER4, PTPN1, PTPN2, PTPN23, PTPRG, PTPRJ, PTPRK,
PTPRM, PTPRO, PTPRR, PTPRT, PTPRU, RAC1, RAP2A, RAP2B, RAP2C, RBBP4, RBBP7, RECK, RGCC, RHOA, RHOB, RIN3, RIPOR2, RNF20, RNF41, ROBO1, ROBO2, ROBO3, SAP130, SAP30, SAP30L,
SCAI, SEMA5A, SEMG1, SEMG2, SERPINB1, SERPINE1, SERPINF1, SFRP1, SFRP2, SHH, SIN3A, SIN3B, SINHCAF, SLAMF8, SLIT1, SLIT2, SLURP1, SMAD7, SP100, SPINT2, SPOCK3, SPRED1, SRF, SRGAP1, SRGAP2,
SRGAP2B, SRGAP2C, SRGAP3, STAP1, STARD13, STC1, STK24, STK26, SUDS3, SULF1, SVBP, SYNJ2BP, TACSTD2, TBX5, TBXA2R, TCAF1, TET1, TGFB1, TGFBR1, TGFBR3, THBS1, THY1, TIMP1, TMEFF2, TMEM196,
TMIGD3, TNF, TNFAIP6, TNN, TP53INP1, TPM1, TRIB1, VASH1, VCL, WAS, WASL, WNT4, ZMYND8
